Organism: Homo sapiens
Source: miEAA, miRPathDB GO Molecular function mature

microRNAs (1):
hsa-miR-4781-3p

microRNA set: tRNA (guanine(9)-N(1))-methyltransferase activity
